meiotic centromere clustering
Schizosaccharomyces pombe, Gene Ontology annotations

The process by which centromeres/kinetochores attach to and migrate along microtubules to become localized to clusters at the spindle pole body during a meiotic prometaphase I.

Identifier: GO:1990571
Synonyms: centromere clustering during meiosis; homologous chromosome movement towards spindle pole in meiosis I prometaphase
Parent terms: is a meiotic chromosome movement towards spindle pole; is a chromosome organization involved in meiotic cell cycle; is a centromere clustering
Aspect: biological process
Evidence codes: EXP inferred from experiment; IEA electronic annotation; IMP mutant phenotype; NAS non-traceable author statement

Genes annotated directly (10):
- alp14 (microtubule polymerase alp14): involved in, IMP PMID:23770679; IEA
- alp7 (kinetochore-associated protein Alp7): involved in, IMP PMID:23770679
- cdc2 (cyclin-dependent protein kinase Cdk1/Cdc2): involved in, IMP PMID:39833200
- dis1 (TOG/XMAP215 microtubule plus end tracking polymerase Dis1): involved in, IMP (happens during meiotic prometaphase I) PMID:23770679; IEA
- klp2 (kinesin-14 family minus-end directed microtubule motor Klp2): involved in, IMP (happens during meiotic prometaphase I) PMID:23770679
- ndc80 (protein Ndc80): involved in, IMP (happens during meiotic prophase I) PMID:15728720; NAS PMID:15728720
- nuf2 (protein Nuf2): involved in, EXP (happens during meiotic prophase I) PMID:15728720; NAS PMID:15728720; IMP PMID:23770679
- plo1 (Polo kinase Plo1): involved in, IMP (happens during meiotic prometaphase I) PMID:23770679
- spc24 (protein Spc24): involved in, EXP (happens during meiotic prophase I) PMID:15728720; NAS PMID:15728720
- spc25 (Ndc80 complex subunit Spc25): involved in, EXP (happens during meiotic prophase I) PMID:15728720; NAS PMID:15728720

Complexes and other annotated entities (1):
- Ndc80 complex: involved in, NAS PMID:15728720
